Organism: Caenorhabditis elegans
Source: Gene Ontology annotations
Aspect: biological process
Evidence codes: IBA biological aspect of ancestor; IMP mutant phenotype

Genes annotated directly (2):
- kpc-1 (Furin-like protease kpc-1): involved in, IMP PMID:25232734
- vab-8 (Kinesin-like protein vab-8): involved in, IBA

Further genes annotated to more specific terms (9):
- cwn-1 (Protein Wnt-1)
- mig-1 (Frizzled-4)
- egl-20 (Protein Wnt)
- lin-44 (Abnormal cell lineage protein 44)
- mom-2 (Protein mom-2)
- lin-18 (Inactive tyrosine-protein kinase RYK)
- mom-5 (Protein mom-5)
- cwn-2 (Protein Wnt-2)
- cfz-2 (Frizzled-2)

GO term: regulation of neuron migration
Any process that modulates the frequency, rate or extent of neuron migration.
Identifier: GO:2001222
Synonyms: regulation of neuron chemotaxis; regulation of neuronal migration
Parent terms: is a regulation of cell migration
Regulates: regulates neuron migration
Child terms with annotated genes: regulation of motor neuron migration (10); negative regulation of neuron migration (2); positive regulation of neuron migration (9)
